Phenotype: decreased pancreatic acinar cell number
Species: Mus musculus
Database: Mouse Genome Informatics, Mammalian Phenotype annotations of single-gene genotypes
Description: reduced number of the secretory cells of the exocrine pancreas that produce fluid containing digestive enzymes
Identifier: MP:0009149
Synonyms: reduced pancreatic acinar cell number
Parent terms: is a abnormal pancreatic acinar cell morphology

Genes whose perturbation gives this phenotype (7):
- Cpa1 (carboxypeptidase A1, pancreatic): Cpa1<tm1.1Satom>/Cpa1<tm1.1Satom> PMID:30045879
- Gdf11 (growth differentiation factor 11): Gdf11<tm1Sjl>/Gdf11<tm1Sjl> PMID:15548585
- Hnf1b (HNF1 homeobox B): Hnf1b<tm2Ics>/Hnf1b<+> PMID:33527355
- Ift88 (intraflagellar transport 88): Ift88<Tg737Rpw>/Ift88<Tg737Rpw> PMID:11773599
- Invs (inversin): Invs<inv>/Invs<inv> PMID:9771707
- Prss3b (serine protease 3B): Prss3b<tm1.1Satom>/Prss3b<+> PMID:30487519
- Sec23b (SEC23 homolog B, COPII coat complex component): Sec23b<Gt(AD0407)Wtsi>/Sec23b<Gt(AD0407)Wtsi> PMID:22745161
